Organism: Homo sapiens
Source: Enrichr library Tissue Protein Expression from ProteomicsDB
Set type: proteins with high abundance in a cell line or tissue by mass spectrometry
Resource: https://www.proteomicsdb.org/

Genes (301):
DPY19L3 DIRAS3 SLC35D2 RNASE7 ST6GALNAC4 SLC31A1 CFAP77 COP1 LCN10 HSPA6 BEX4 ACP7 PROM1 RDH12 ABCA12 LORICRIN KLK8 EPHA5 CNTFR MID2 TEX13B ACSBG1 LYPD3 ALPL GSDMA
ASPRV1 SERPINI1 PPP1R9A STS AANAT KPRP G0S2 PRSS42P KRTAP11-1 SMPD3 KRT40 LTB EXTL1 SCGB1D2 CASP14 EFCAB5 RET FRRS1 KLK14 MYH7B GPR162 PPP1R2P1 CXorf49 YOD1 PCDHA8
SULT2B1 CYP4F22 FEM1C DTX4 PRSS16 ALOXE3 CALML5 CAPNS2 MOSPD1 PRSS8 SCUBE2 PLD2 PDHA2 WHR1 OBSL1 CXorf58 RHCG EVX2 SOCS6 DSC3 RAB38 UBL3 QPCT KRTDAP PSAPL1
MIDN SRD5A1 SPATA12 ENDOU SLCO1B7 CENPL FLG SERPINA12 IDS KRT75 DDIT4 RFX5 IL1RN ZNF14 ANXA2P2 SPRR1B TFAP2D KRTAP3-1 ZNF451 SBSN KLK5 MUC6 BEST1 SPOP MNS1
CACNA1S PLA2G7 SIGLEC12 TMEM86A CYP11B1 HPSE PLB1 KRT71 CREBRF HSD17B2 RBM11 PABIR3 FBXO30 NLRP5 TMEM106C LY6G6F DAZAP2 MKX MPL ATP6AP1 DNASE1L2 SLC18A3 GLYATL2 GDA LY6G6C
PROX1 ADAM15 QRFPR CCL2 TTC32 KRTAP8-1 ZZEF1 WFDC5 ANKRD22 CPM PAX7 OPCML KCTD5 TNFRSF25 CDSN SPRR4 OLIG2 KLK13 ROR1 TRPM2 PSCA ILDR1 LMO1 KLK10 BEND2
NOA1 POFUT3 SAXO4 ACP3 RTTN APPL2 MAGEB6 KRT27 DUSP13B ZNF468 PLA2G4D PHTF2 DHCR24 FURIN PM20D1 TEX11 E2F3 PI3 HTR3C POF1B KRT86 KRTAP3-2 ASIC2 RNF39 TMEM45A
DPY19L2P1 SPDEF SDR16C5 KIAA1328 SLC27A4 NCAM2 DSC1 KRTAP3-3 DPPA3 SERPINB12 KRTAP4-3 FHAD1 GSC2 TRIM29 RNF31 SKI OAF EPS8L1 KCNA10 ANKRD13C TMEM165 HES6 MMP7 NLRP10 SDR9C7
GPRC5A KRT23 SERPINB7 ARL4C MUCL1 TENT5B MUC7 SCRG1 KLK6 SPIN4 SERPINB4 ATP6V0A1 EGF ABCC11 TMEM40 WDR36 SP5 CARD18 PXMP4 SON CERS3 C16orf89 NPSR1 ZBTB41 ELOVL2
VIT CCT6B STX10 TLCD3A SACK1H KRT77 SGSH NXF3 SPINK5 GDPD3 PERP DHRS9 MYO16 CCNP SOST CPA4 SERPINB2 PPP1R42 TPRG1 ADGRG6 ISM1 PRR19 NRN1 ALOX12B KREMEN2
TNFRSF11A BAHCC1 TEX30 OASL ITPKC HAL KRT33A GABRA6 ZNF583 CHRNA1 KLK7 CAPRIN2 SLC36A4 KIAA0825 TADA2B IL36RN ZNF684 PLA2G4E GDNF CST6 KLK11 PDIK1L ACE2 BEGAIN SRXN1
TGM1 KRT38 PLCXD1 CD248 LRFN5 ZFP92 KRT31 TMEM132A ZNF300 TMEM183BP SPRR2A ARSF KRT80 KRT39 PADI1 CNFN ATXN7L2 CACNA1E EFNA1 KRT33B IL36G PLA2G4B C2CD2L SDCBP2 KRT85
TMEM45B

Gene list: cerumen
